Organism: Drosophila melanogaster
Source: Gene Ontology annotations
Aspect: molecular function
Further genes annotated only to more specific terms: 9737
Evidence codes: ND no data

Genes annotated directly (1):
- CG8043 (uncharacterized protein): enables, ND (directly positively regulates 4 iron, 4 sulfur cluster binding)

Genes annotated directly: enables, ND (2484):
CG14518 CG8483 CG43349 Bicra CG43329 CG33476 CG12723 CG43919 CG32074 CG43153 CG15525 boly CG33342 CG34012 CG15145 CG43271 CG2691 CG42399 CG5539 CG6693 Osi24 Tsp42A CG7133 Mst85C CG13198
Osi7 CG33923 CG33341 CG42577 Atg6 CG45076 CG14053 Drs CG34443 lncRNA:CR32111 CG32537 l(3)72Dn Tango5 CG32212 IntS8 CG32148 CG31639 fok CG43402 CG43318 CG42675 Gagr CG43195 CG13965 CG42740
Sfp79B asRNA:CR31912 lncRNA:CR34006 CG43851 CG14106 CG7382 CG2225 CG30376 CG34241 CG31817 CG2267 Mtkl CG12661 CG31659 lncRNA:CR32027 CG10969 CG33500 Sfp24Bb nkt CG15249 CG11178 CG34236 CG12213 CG11760 CG31949
CG9154 Dph1 CG11666 Rpn12 CG43191 Acp95EF CG8508 Tango8 Sgt Reg-5 CG34328 CG42535 CG30398 CG13380 CG14286 CG13727 CG33644 CG10348 CG5455 dysc CG44141 CG12590 CG45081 CG33287 CG42392
CG31126 lncRNA:CR14310 pre-mod(mdg4)-U CG33664 CG32507 CG34248 CG12003 CG32727 CG34021 CG32576 CG42688 Slc25A46b CG34377 h-cup CG14369 Sh3beta CG9970 Vps37B Iris CG33919 Dmtn beat-IIIa CG15820 CG30325 lncRNA:CR43199
CG7131 CG15130 Vps13B CG17944 Grl36b CG43088 CG7381 CG43083 CG32313 CG32720 CG44815 CG3323 CG45088 gprs lobo CG45770 CG31675 lncRNA:CR43914 CG30467 ReepA CG34250 pre-mod(mdg4)-W l(3)psg2 CG11113 CG43125
CG16711 asRNA:CR30267 CG43198 lncRNA:CR32835 tyn term mahj CG34310 CG30076 Hez CG33689 CG14929 CG33308 Acp54A1 lncRNA:CR33963 kairos CG42287 ng4 CG42495 CG8568 CG32182 Gem4c Adck1 fidipidine lncRNA:CR44214
CG15124 CG9393 CG43231 CG15431 CG46301 CG8997 CG18622 CG32295 scpr-B CG17267 CG42497 CG43192 tweek CG42681 CG30395 CG45116 CG34225 CG43092 jvl Sfp93F tal-1A CG42659 CG42523 Pdrg1 CG43938
CG30160 pre-mod(mdg4)-Z lncRNA:CR42862 Ptr r-cup CG5217 CG9922 CG34216 lncRNA:CR44178 Diedel2 lncRNA:CR32652 CG45690 ect CG31407 dtn Ccdc58 dpr7 CG13484 lncRNA:noe CG31525 ng2 Sfp35C CG9877 CG2701 CG7139
CG13228 CG43800 lncRNA:CR43950 fred CG30385 CG3224 CG43115 CG42869 ms(2)34Fe CG1789 CG8858 CG44261 CG7083 CG7016 CG14570 CG34238 CG44569 CG43112 JhI-26 CG11112 CG43965 unc79 CG14903 lncRNA:CR32690 CG43077
CG2961 hale NimB4 CG5225 CG2871 CG30105 Pif1A lncRNA:CR34047 CG43448 Oseg1 lncRNA:CR31647 CG33223 CG7772 CG14930 CG13810 Gem2 MCPH1 CG9269 CG43618 CG32686 CG44142 dpr4 CG44001 CG43774 CG32425
CG30060 CG33669 CG34163 CG33268 CG4229 CG44253 CG45428 Gbeta13F NimC2 CG5280 CG34382 CG12849 schuy BomBc1 CG13601 CG33453 CG15337 UBL3 CG33722 lncRNA:CR44229 CG34337 whe CG15546 CG14182 CG13309
hfw l(2)09851 dls CG42758 CG34134 lawc CG11656 CG33267 betaNACtes6 beat-Vb CG33641 CG33463 CG32204 CG43111 mRpL4 CG32668 CG44521 CG16824 CG13362 Gp210 l(1)G0289 CG13559 CG9029 CG15878 CG42246
CheA7a CG31861 CG45154 pre-mod(mdg4)-O CG12698 CG9801 CG13502 CG34256 Sfp26Ad ng1 CG8750 CG15071 Sfp26Ac CG32461 CG31321 c11.1 CG43324 Glyat CG13216 CG32718 CG32651 CG42649 CG34370 Cog8 CG13970
SdicA Mst84Da CG8679 pre-mod(mdg4)-V CG10550 CG18234 Tsp42El CG45676 CG13255 CG33490 CG1979 Grl62a CG11474 CG18171 CG43924 CG18731 CG7194 Msr-110 lncRNA:CR43193 CG6180 Prosbeta4R1 lncRNA:CR43890 Drsl4 CG31606 CG44439
dpr5 CG13564 CG10063 CG31068 IntS3 aln CG31542 Vps60 CG30429 prage Osi15 CG10874 CG43702 CG44477 lncRNA:CR43991 CG34305 CG13016 lncRNA:CR32553 CG43397 CG44250 CG8476 CG44270 Osi23 uncNacbeta dpr18
CG17047 lncRNA:CR33218 CG13877 CG5439 pre-lola-G CG6304 CG13540 lcs CG42834 CG5062 CG10005 CG10584 lncRNA:CR32582 CG43886 CG33667 CG8003 lncRNA:CR43406 CG8072 Alms1a CG8260 CG43895 CG15247 CG18467 CG33752 CG43296
gdrd CG32647 CG43244 CG42288 CG43740 hubl CG42556 CG11560 CG34445 CG14659 beat-IIIc CG12594 CG10510 CG13725 CG3880 CG10734 Mst57Dc CG31468 Osi17 beat-IIIb CG31867 CG45084 CG34442 CG14662 wcd
CG6621 CG42714 CG43901 Oseg6 CG13919 CG32202 CG12231 ms(3)76Cc CG1288 IFT43 CG4983 CG43438 CG42346 Tsp33B Sfp87B CG34332 CG42846 CG32163 CG14050 defl CG43322 Rdh CG15572 BCAS2 pot
CG34280 CG5623 PIG-X CG34201 CG8958 Slc25A46a CG32259 CG14492 CG42597 CG33758 CG9101 CG44406 CG13392 CG17486 spab CG10265 CG42579 tctn lncRNA:CR43104 CG10651 CG43084 CG43993 CG10298 CG32756 EMC2B
CG12692 CG7988 CG14818 CG42570 CG13532 CG32829 CG9018 CG30486 CG13171 beat-IV CG44812 CG32452 CG34124 BBS8 CG7785 CG34293 NimB5 CG34039 lncRNA:CR31526 CG44153 CG14377 CG34043 Non2 Prosalpha3T hui
CG13154 CG43997 CG43091 CG13471 CG18666 CG13272 CG13566 CG34105 CG30026 CG9795 Cwc25 CG34167 be CG43396 CG1103 CG3581 Tmc Pstk CG5614 CG45486 lncRNA:CR43166 CG45092 Acp53C14b CG15514 CG34117
Sfp70A4 CG30447 CG45493 CG44195 CG31446 Tsp42Ea CG12947 CG14969 CG12679 CG31897 CG30151 CG31437 Drsl2 CG14115 CG33510 b6 lncRNA:CR44204 CG32448 ReepB CG43982 CG43317 CG44227 CG30357 CG31688 CG43090
CG43233 lncRNA:CR44299 CG15127 CG45101 CG31710 CG14313 CG4617 CG43316 pre-mod(mdg4)-E CG18536 CG32246 dpr6 CG43255 MESR6 CG13326 CG12828 hog CG32115 CG17754 CG34185 CG34206 CG9536 CG34135 CG13539 Drsl6
s-cup CG33947 CG34292 CG12948 CG2519 chas CG31709 CG1971 CG43308 Cog7 CG34040 msb1l CG32388 CG32320 CG42323 CG33189 CG34196 CG42792 CG13040 CG43710 CG42832 CG45063 Mst84Dd pre-mod(mdg4)-J Tsp66E
CG31459 CG43137 CG32625 CG33454 CG14130 CG13996 CG43209 Vps51 CG42565 tsl pre-mod(mdg4)-X CG30099 CG13786 CG42390 CG33262 CG15375 CG3558 CG12853 CG43123 CG32161 CG43168 CG12206 CG31806 CG42655 AIMP2
beat-Ib Sem1 CG31055 CG12128 CG42542 CG15144 CG5577 CG11585 CG43290 CG44624 CG33704 CG30259 BG642312 CG14974 CG3386 CG3062 CG15399 Rcd-1 CG43249 CG15545 Fst CG12672 CG31804 CG44475 CG44954
CG13070 CG33725 CG43691 CG34107 CG43221 Trs20 Tsp42Ed CG8301 CG18469 CG13038 Tsen15 CG14646 CG42691 CG42263 CG9626 CG43187 CG31249 CG7222 geko CG8854 CG42654 CG34457 CG8907 asRNA:Eig63F-2 CG9132
DIP-epsilon CG43061 CG31128 tth lncRNA:CR44202 CG44437 Met75Cb CG9986 VepD lncRNA:CR32194 CheA87a CG32487 bnb CG14330 CG31007 CG34051 CG3611 CG3342 CG43107 CG33155 CG9525 lncRNA:CR42715 CG15172 CG32987 Osi16
CG15764 CG42559 CG34173 CG3408 CG14325 CG14537 swif CG13010 CG43319 CG31910 CG30416 CG12538 Osi18 CG17917 CG32817 SP2353 ND-MWFE CG32243 CG31740 CG42307 CG12929 CG33770 tinc CG11362 CG43371
CG34287 CG12984 CG30369 ssp6 Osi4 fs(1)N CG34446 CG43076 CG31800 CG40198 CG42763 CG13733 CG45487 CG34165 BBIP1 flap CG12851 lsn CG33795 CG34273 CG9483 CG17786 betaNACtes3 CG33125 CG34208
Tango11 tal-2A CG43773 CG34007 CG33493 Karl CG12608 CG30010 BBS9 CG30485 CG11693 CG45072 dpr3 CG45064 CG45491 CG17744 CG12483 CG34425 CG34213 lncRNA:CR43132 CG15550 CG14400 CG17931 CG8746 CG12446
CG15892 CG33169 CG31050 CG42878 CG43121 CG45490 CG33299 CG33775 CG32262 CG34300 CG45073 CG32214 CG30184 CG34312 CG43850 CG4025 CG42526 CG42867 Tsp29Fb CG17193 CG43776 CG34458 CG13510 CG31898 CG33229
CG6664 CG1910 CG5323 CG33235 CG42809 CG31883 lncRNA:CR43285 CG42470 CG8031 CG42662 CG12725 nahoda pre-mod(mdg4)-N CG31784 CG30291 CG43321 CG13999 CG2291 CG34002 Osi12 CG31268 Tsp42Eb CG30050 rogdi clos
CG3640 CG13511 CG11562 CG42553 CG33687 Neurochondrin CG43328 CG30393 CG45078 CG6569 saturn CG43332 CG4502 Acp63F CG32603 CG12971 Hsc20 Vps50 CG33777 lqfR CG14257 CG42694 Chchd3 CG12861 CG32188
CG44623 CG31677 CG31125 CG44102 CG33191 CG32712 rempA CG13385 CG14042 CG43093 CG33703 CG13168 msopa CG41242 CG34298 CG43277 CG11815 CG34030 CG11367 CG3349 CG17344 CG1077 asRNA:CR43885 l(3)05822 djl
CG32189 CG31820 CG7366 nis CG15484 825-Oak CG4681 CG44325 CG43131 CG32280 lncRNA:CR33987 CG17575 CG43229 mtgo CG45544 CG13002 CG12448 CG43109 CG3955 CG1092 CG33766 Tcs6 dikar CG17249 CG10809
lncRNA:CR44319 gdl DIP-beta CG12592 mip40 CG9992 CG42507 CG14043 CG4960 CG34178 lncRNA:CR34052 CG42557 CG17601 CG31465 SPH93 CG44355 lncRNA:CR32773 CG43750 Osi14 CG9164 CG43694 Gem4b CG42635 CG15535 CG43135
CG45122 CG13330 CG33136 l(3)76BDm CG42806 CG3257 Tmem18 CG33769 CG10171 CG32450 CG42446 CG32241 CG43407 CG6765 CG44869 CG33257 CG33666 Tsp47F CG34433 CG43169 CG14246 CG10098 CG34430 CG43232 CG11373
CG30391 CheA56a CG34200 bero CG13843 CG32198 Dso2 CG45089 CG10516 CG43376 CG43273 CG8841 CG30222 pre-mod(mdg4)-Y CG30080 CG31862 stac Tsp74F CG44140 CG14341 CG9777 CG42752 CG12637 Claspin Mst84Db
CG45545 CG13545 CG34203 DIP-kappa CG34038 CG44257 lncRNA:CR43695 CG43391 CG6424 Cnb CG34307 CG6614 CG43163 CG43204 pre-mod(mdg4)-T Nipsnap CG32032 ODA-Dnal1 CG5386 CG5938 Mad1 lncRNA:CR43952 CG13192 CG34184 CG42690
CG42661 CG42789 hbt CG34265 beat-VI CG11980 CG43678 CG30120 ms(3)76Ba Mst77Y-13 CG43784 Mst89B Mst84Dc CG33278 CG9106 CG7872 asRNA:CR43933 l(2)k10201 CG14300 Pig1 dpr15 disco-r lncRNA:CR31386 CG43245 Sfp60F
CG33981 pre-mod(mdg4)-P CG43880 CG45413 CG33307 Crtp CG15888 CG33757 lncRNA:CR42790 CG14357 Tsp42Er CG33332 p CG42876 DEF8 CG42660 ND-B14.7 salto p-cup CCY CG13247 CG18540 CG8089 betaNACtes2 CG43267
CG42326 SelG CG11404 HPS1 NimC1 Rpn5 CG14676 CG34274 CG34202 Tsp29Fa CG42580 CG43816 CG5043 CG43630 CG43739 pre-mod(mdg4)-L CG12479 CG33784 a CG9328 Tsp68C Srg3 Tsp5D CG31788 Sfp33A4
CG45085 CG13738 CG16739 Grl62b sing IFT54 CG31174 CG15404 casp CG44438 dpr13 CG34129 CG45069 CG9926 CG11791 CG14071 CG42613 synr CG31189 lncRNA:CR15061 CG30356 BomS5 CG2694 CG45100 CG10151
CG13474 CG6628 CG33643 CG7884 CG12502 CG14082 CheA75a Fie CG10911 Tsp3A BHD CG12992 CG13039 CG43185 asRNA:CR31845 Tsp42Ef fws lncRNA:CR43681 Rsph9 CG32195 CG12182 CG32106 Dim1 Prosalpha1R CG12914
CG14984 CG43210 CG6216 CG32391 Oseg5 fit Vps53 CG43103 Pex23 vito CG4714 CG43060 CG43116 CG9752 CG7974 Smu1 CG43394 CG15741 CG43075 CG44341 insb CG44158 GatC CG33654 CG12716
Xe7 CG43449 CG32713 CG13108 CG14259 CG13018 CG43230 Rcd6 CG46025 CG32087 CG15563 CG43843 CG31909 Cp7Fa CG43138 CG43312 Osi6 CG5968 Fili to CG34028 CG43342 CCDC151 CG44174 asRNA:CR43936
CG5021 Sdb muskelin pre-mod(mdg4)-K CG13231 beat-Vc CG12105 CG15579 CG8152 Atg14 CG14332 CG17159 dpr11 CG11768 CG12994 CG43167 CG33290 CG33648 CG10086 CG32192 CG43679 CG18265 CG13137 CG10185 CG11449
CG45488 Ppr-Y CG11694 CG43731 dpr20 CG15909 CG14495 pst CG34164 CG15891 CG13558 lncRNA:CR31044 CG13155 CG14692 CG18170 CG31464 CG43272 CG33914 CG33995 CG42240 dpr1 Ag5r CG11741 CG43348 BaraA1
Mo25 CG10064 CG5928 bc10 CG44014 CG42369 CG13252 CG44013 CG7011 CG33511 CG32591 CG34235 udt CG13299 CG18675 CG34269 Sdic3 CG33928 CG44088 CG3368 CG13721 CG43101 CG42831 CG32815 CG33792
CG33017 Hmg-2 CG11127 CG33269 CG32599 CG31952 CG42634 CG44038 ssp7 CG10979 galla-1 CG30075 CG13454 CG34286 CG30110 CG12682 fs(1)M3 mab-21 lncRNA:CR44338 CG9400 CG12645 CG43920 CG30472 Ttc1 MICAL-like
CG13699 CG44194 Drsl1 daed CG43439 CG32797 CG11309 CG34232 Hap40 CG42676 Achl CG42866 CG34034 CG42784 flip CG33475 Ttc26 lncRNA:CR44173 CG15365 CG34313 Sfp24C1 dpr14 CG14006 CG33322 Mst84B
CG43254 CG34223 CG32846 CG34277 CG34453 CG32095 CG10035 CG45764 CG34302 CG34450 CG44242 Sfp84E CG42544 CG43445 CG33710 CG14441 CG44476 CG44040 CG13058 TMEM216 CG15870 CG1690 CG33199 CG34160 slim
CG33668 CG8006 CG42764 CG34222 CG43659 CG34221 CG33771 sowah asRNA:CR44205 lmgB asun CG31415 CG30177 CG16721 CG11964 Sfp38D CG34125 COX6CL CG43071 CG33642 CG30269 CG30065 CG31848 HPS4 CG33655
CG15211 IFT20 Gbeta5 NP15.6 CG5727 CG1138 CG42692 CG13869 CG43190 CG43732 Dgp-1 CG33702 l(1)G0469 CG33509 CG5707 CG10139 CG2812 adp CG34188 wap CG42854 CG13367 CG45080 CG12521 CG44574
beat-Ia CG14113 Lrch CG5478 CG15571 CG13376 CG34204 CG34054 CG43401 CG14563 CG42841 CG31643 CG43775 ND-AGGG CG15306 Tango4 Mst57Da Atxn7 Aatf CG1850 side-II CG15728 ImpL1 CG12674 AIMP3
CG14089 CG17378 Osi13 BaraC Vsp37A CG43789 CG42394 CG14708 CG15576 prom comm2 Tsp42En CG33286 CG10752 CG31406 dpr8 Him CG33630 CG6980 tal-AA CG43677 CG43056 CG12848 CG6290 CG42656
CG4734 CG43362 CG34404 CG30056 CG43117 Aladin CG32700 CG42562 karr CG42445 CG14551 CG44625 CG11131 CG44245 CG15333 CG43106 CG33978 CG42363 CG30108 CG14891 CG12818 CG43777 CG42566 CG42471 CG33284
Sfp77F CG12713 lama CG12438 CG13850 CG12784 CG14229 CG43894 CG11035 CG10731 Atg2 CG33271 CG42782 CG43447 Bem46 CG33272 fau CG14380 CG9123 mei-S332 CG31157 bys CG12104 jb pre-mod(mdg4)-AB
CG1387 Sdic4 CG43095 CG34230 CG12920 CG42650 CG15882 CG44090 crim CG14913 holn1 CG13332 IntS10 SP555 CG43755 CG34180 l(3)04053 CG42852 CG13131 CG31418 CG43050 CG43646 CG18063 IntS2 CG13465
IFT46 CG15651 l(3)80Fg l(2)SH0834 CG12106 CG7634 Prosbeta4R2 atlas CG32639 CG34234 CG12589 CG31870 CG2269 BG642167 CG15332 SdicB CG43829 CG13501 Mitofilin CG14837 CG43139 Sfp36F lncRNA:CR43287 CG30324 CG15824
CG32816 CG33474 dpr19 CG43062 Tsp42Ek Jwa CG43788 Pmi hydra CG13639 CG43798 CG43098 CG2861 CG11816 CG43064 CG34169 CG43813 CG43326 CG32104 CG33922 cyr drn Mst98Cb CG13457 CG33632
CG44290 CG7080 CG3546 CG43068 CG15879 CG32107 CG32181 CG15784 CG33772 CG11839 CG31816 a5 PDCD-5 spaw CG32299 Sdic1 CG14454 CG13449 mlt Ripalpha Sfp33A2 Fife Dph2 Hou TAF1C-like
CG43182 CG45494 dind CG42489 IFT57 CG13005 CG14464 CG6362 CG33679 Neto wa-cup CG3199 CG16995 CG45060 Svip att-ORFB SP1173 CG33700 CG34027 CG13138 CG43114 CG42823 CG31231 Listericin l(2)k09913
Osi19 CG14329 CG42578 Rsbp15 PI31 CG44259 CG14561 CG14054 CG15425 CG31600 CG3306 QIL1 CG4293 CG1143 CG4250 nocte CG11679 CG3222 CG43638 CG13175 CG13096 Tmem214 Osi22 NimA CG42591
CG13693 CG33927 CG43392 Osi10a CG18538 CG8236 CG31431 CG3345 CG34199 CG42531 CG33798 Trs33 CG43923 CG13884 CG14961 CG30413 CG42585 Osi3 CG43647 CG45075 sle CG13055 CG3081 Osi8 CG33658
CG44314 CG4278 CG5111 PIP82 lncRNA:CR34044 CG14562 lncRNA:CR30055 CG4970 CG6280 CG31454 CG11755 CG32806 Tsp42Ee CG7739 BomS3 Ypel snsl CG9815 CG43760 Cog4 CG32267 CG44405 pre-mod(mdg4)-AA CG43179 CG8401
CG15646 CG31109 Sfp96F olf186-M CG43325 CG9578 CG4101 CG33325 CG6683 ssep CG31296 CG14556 CG31775 CG12729 CG33309 CG10646 lncRNA:CR44171 Ag5r2 CG31533 Met75Ca Mic26-27 CG42554 beat-IIb CG42586 BG642163
CG5721 CG4975 Mst57Db CG30154 CG43711 CG43338 DIP-lambda CG44286 CG13217 CG43403 CG30334 Diedel3 CG32073 CG18335 CG15564 CG31404 CG43925 CG43725 CG13403 Bili pre-mod(mdg4)-I CG4022 CG32945 whip CG6931
Chmp1 CG43251 CG17186 Mst98Ca CG45066 Tsp42Eo CG13538 CG14000 CG18095 CG42558 CG13170 CG3687 CG33340 CG5611 CG30355 CG30192 CG43149 CG43815 CG44303 CG42680 CG15498 CG4951 CG32650 CG15196 CG42855
CG44385 CG31955 CG33920 CG14759 CG33253 CG14326 CG43796 Tango2 CG30001 CG32248 atilla CG43742 CG30284 CG42633 CG1172 CG15548 CG13081 CG42493 CG13428 CG33640 CG34460 CG42404 CG32726 Osi5 CG43203
CG43288 CG11634 Kpc2 Mst77Y-7 CG42487 CG34045 Arms Jhbp16 CG31088 CG14154 pre-mod(mdg4)-G Tsp42Eg CG43094 CG33912 Osi2 CG42870 CG31760 l(2)41Ab CG43680 Mes2 CG34112 CG32017 betaNACtes1 Sfp78E ImpE1
CG34212 CG13361 CG7886 CG31678 CG42847 Tsp42Ej CG42726 CG7457 dsd CG43999 CG15642 CG13407 CG13455 Hyccin CG42266 CG17974 CG42592 CG33483 Spf45 CG32814 CG44622 CG13494 CG13022 CG43645 CG15136
CG10013 Grl62c CG33339 CG33764 CG15435 CG14395 CG33768 CG31206 CG14546 CG33301 CG32040 CG7565 CG31482 CG43059 Oseg2 CG32457 CG5681 udd prim CG13685 IntS1 oaf CG15517 apn ko
CG31195 CG45766 CG11436 CG4955 CG10674 Tsp66A CG5704 CG34041 Pa1 CG13031 CG14218 CG12115 CG17217 CheA84a pre-mod(mdg4)-AE CG6843 Snx21 CG7841 CG34029 CG44329 CG12307 CG16826 Tango10 CG31131 Ccdc39
Cog6 CG10205 CG42833 CG14658 CG43386 CG32719 CG12439 CG16800 CG30432 CG34190 CG42564 CG44094 CG15082 lncRNA:CR43150 CG14073 CG32023 CG33062 CG31680 pre-mod(mdg4)-AD CG44362 CG6333 l(2)k05819 CG4631 dpr12 CG15143
CG45218 CG16825 CG43147 CG42718 CG45011 CG13847 lncRNA:CR45232 Ldaf1 CG30338 CG12826 CG14384 CG14315 CG12347 lncRNA:CR42719 Tsp39D Sfp51E Tsp97E jtb unc-119 pre-mod(mdg4)-C CG45079 CG44044 CG33645 CG43333 CG42355
CG31259 Der-2 CG15097 CG12204 CG43931 CheA29a vsg CG11756 CG13724 pre-mod(mdg4)-H CG31337 CG34181 CG10433 lncRNA:CR44206 CG32117 Rcd-1r CG34126 Vlet CG44836 NimC3 CG10164 rost CG13901 CG42581 w-cup
CG46281 CG18304 Vps20 CG33469 CG7650 CG14854 CG5151 CG11060 CG43814 CG8728 CG42588 lncRNA:CR43961 CG31819 Ist1 CG42835 Tmem131 CG40472 beat-Ic CG31204 fzr2 IFT52 CG12945 CG33627 CG42857 CG31347
CG34106 CG45489 CG31612 CG43248 ng3 CG43915 ms(2)35Ci CheA46a Tsp86D CG43799 CG15153 CG33306 CG33137 NimB2 CG12209 CG17169 CG33721 CG32266 CG42759 CG15282 CG42561 CG32213 CG34434 CG30270 CG43057
CG13127 CG15160 CG8004 CG44247 CG42587 CG7168 CG43393 CG33767 CG34008 CG43293 CG31496 CG34459 CG33631 Grl40a CG12883 CG45546 hlk CG32453 dpr17 CG9636 CG43351 CG43935 gdl-ORF39 CG32219 CG43291
CG32590 CG31805 CG11977 CG33647 CG34263 CG33489 Cep164 CG12126 sha CG43844 CG17385 Tsp42Ec Acp53C14c CG15731 BaraA2 CG32544 CG45099 CG44251 MESK4 CG42779 CG30411 CG15536 CG43330 CG14931 CG9822
CG34279 CG31528 CG4066 CG17778 CG43175 CG18539 CG34211 CG42393 CG13033 CG43052 CG30058 betaNACtes4 CG9263 CG15386 lncRNA:CR43278 NimB1 CG43207 CheA86a Sfp53D CG42781 CG34149 CG44428 CG33506 beat-VII CG13998
CG34251 zda CG15471 CG33259 Nnf1b CG33468 CG43237 CG33228 lncRNA:CR34024 CG34258 Tsp42Eh CG3610 CG43341 CG42233 CG33783 antr CG11322 CG43072 CG15317 Acp53C14a dpr9 CG3520 CG31253 CG14488 Tsp26A
Mpp6 CG34219 CG34162 dpr16 CG34049 CG1738 CG14151 CG13148 CG7632 CG42810 CG42583 Osi9 Reph CG34431 CG34444 CG31626 CG17855 CG43902 tal-3A CG32551 CG42560 CHMP2B CG31161 CG40498 lbk
CG30380 Rlb1 lncRNA:CR32160 CG31769 CG33673 CG33293 CG42272 BCL7-like CG42590 CG4666 CG31517 CG12491 CG13578 Andorra CG33665 Rsph1 CG42851 CG5080 CG43354 CG8635 CG42481 Mnr CG44532 CG10031 CG11808
CG7568 Prosalpha4T1 CG43220 gvl CG13123 CG18266 CG10011 CG34281 CG42364 CG14354 Rpn12R Tsp42Ep CG43208 l(1)10Bb CG43082 CG32985 CG33252 CG8204 CG45307 CG45691 CG10208 CG31274 CG32228 CG42568 CG44037
CG42391 CG15710 Aven CG7202 CG17564 CG43339 CG31051 CG32983 CG43134 CG33217 CG31230 CG44426 CG17472 CG15461 CG32170 CG45492 CG33140 CG31516 CG5327 CG13557 CG43922 SmydA-7 CG8833 CG31286 nompB
CG18368 CG10347 lncRNA:CR44295 CG13531 lncRNA:CR45669 CG14826 CG33796 CG31327 CG42361 CG17162 CG32856 CG13008 CG34428 CG43779 jp CG32679 Sap47 CG15734 CG43181 dpr2 CG43156 DZIP1 Blos3 CG31041 CG15712
CG34026 Drsl3 CG8312 CG43246 CG32588 CG11698 Jabba CG17190 CG45086 vers CG43400 lncRNA:iab8 CG15387 CG31294 CG3634 CG34299 CG16890 CG43841 CG45603 CG31789 CG42536 CG32119 CG33477 CG32225 CG17207
CG32240 CG32655 CG45765 CG12507 Osi1 mex1 edin Cog1 CG33773 CG34432 CG4744 CG32811 alrm CG33688 asRNA:CR32252 CG45062 CG44271 beag CG34429 CG32681 CG34116 CG30487 CG6654 CG31815 ohgt
CG5399 CG30039 CG44139 CG11099 CG43124 CG44163 CG32298 CG9628 CG42711 CG31419 CG13337 CG44774 CG14841 scpr-A dao Osi20 Lsm12a CG32235 CG31798 Ccdc114 CG45067 CG42710 CG14187 CG43954 2mit
Elal CG34174 CG15605 CG11786 Nup43 CG34210 CG30109 CG43219 nrm cola CG8065 CkIIalpha-i3 CG42703 CG12278 CG15185 Sfp24Bc hd ddbt CG14839 CG13829 Drsl5 CG32512 CG43327 CG11588 CG31226
Tsp42Ei Osi21 CG10560 CG8852 Sclp CG13561 CG32988 CG14007 Strip CG43315 rudhira CG43390 laf CG33270 gudu CG14631 lncRNA:CR43949 CG13028 Tapdelta CG8420 Fcp3C CG32855 pre-mod(mdg4)-B CG7271 MtnF
CG30271 CG5973 CG17233 CG34141 CG14829 Ice2 CG44403 CG15705 CG10317 CG12923 CG14669 CG33998 CG13001 lili pio CG5902 CG43054 CG14316 Tsp42Eq sano CG43120 CG45061 CG43709 CG17672 CG31922
CG14684 Tom7 CG34179 CG15927 CG31921 CG9624 CG1421 CG30484 Lime CG31538 CG8765 CG42693 CG13443 lncRNA:CR34046 CG10919 ovm CG7054 CG13364 mtrm Tango1 CG30096 CG11737 CG33672 E(spl)m2-BFM CG34327
CG15601 CG34303 CG31835 CG33626 CG12895 fand CG6073 CG34288 Osi11 CG10680 CG43996 CG31698 CG2841 CG45095 CG5509 CG14834 CG15599 CG34001 CG13082 CG43450 CG12426 CG43867 CG3517 Mst33A dpr10
M7BP CG43133 beat-Va CG12035 CG15641 CG43331 CG5262 CG34033 CG34130 boil l(2)05714 CG4597 CG14947 CG33003 CG34338 CG8001 CG13870 CG33285 Muted CG42682 CG14668 Nup37 CG45087 CG43968 CG13476
CG12470 CG14803 NimB3 CG32102 Sfp33A1 Cluap1 CG32554 Sfp65A CG31279

GO term: molecular_function
A molecular process that can be carried out by the action of a single macromolecular machine, usually via direct physical interactions with other molecular entities. Function in this sense denotes an action, or activity, that a gene product (or a complex) performs.
Identifier: GO:0003674
Synonyms: molecular function
Child terms with annotated genes: cytoskeletal motor activity (49); catalytic activity (3839); signal sequence receptor activity (11); structural molecule activity (751); transporter activity (1010); binding (6433); electron transfer activity (39); antioxidant activity (57); cargo receptor activity (40); protein folding chaperone (64); translation regulator activity (36); nutrient reservoir activity (8); molecular transducer activity (458); molecular adaptor activity (783); molecular function regulator activity (799); molecular carrier activity (164); transcription regulator activity (759); general transcription initiation factor activity (37); molecular sequestering activity (25); molecular template activity (2); fusogenic activity (27); ATP-dependent activity (407); RNA folding chaperone (5); protein-containing complex destabilizing activity (7); protein-containing complex stabilizing activity (3); pore-forming activity (1); molecular tag activity (14); membrane bending activity (2); translation factor activity (73)
